Drug targets in DrugBank (Homo sapiens), drug, status and target genes

Tipifarnib (status not stated): FDPS, FNTA, FNTB
Zoledronic acid (approved): FDPS, GGPS1
[1-HYDROXY-2-(1,1':3',1''-TERPHENYL-3-YLOXY)ETHANE-1,1-DIYL]BIS(PHOSPHONIC ACID) (experimental): FDPS
[2-(3-DIBENZOFURAN-4-YL-PHENYL)-1-HYDROXY-1-PHOSPHONO-ETHYL]-PHOSPHONIC ACID (experimental): FDPS, GGPS1
Methyl aminolevulinate (approved): FECH
N-Methylmesoporphyrin (experimental): FECH
Fasiglifam (status not stated): FFAR1
LY-2881835 (status not stated): FFAR1
Setogepram (status not stated): FFAR1, GPR84
GLPG-0974 (status not stated): FFAR2
Isobutyric acid (experimental): FFAR2
N-Valeric Acid (experimental): FFAR2
BMS-488043 (status not stated): FFAR4
PRO-542 (status not stated): FFAR4
Ancrod (approved): FGA
Anistreplase (approved): FGA, PLG, SERPINE1
EP-2104R (status not stated): FGA
Reteplase (approved): FGA, PLG, SERPINE1
Alfimeprase (status not stated): FGB, FGA
5-aminonaphthalene-2-sulfonic acid (experimental): FGF1
N,O6-Disulfo-Glucosamine (experimental): FGF1, HGF, FGF2, ANXA5, HS3ST3A1
Naphthalene Trisulfonate (experimental): FGF1
O2-Sulfo-Glucuronic Acid (experimental): FGF1, HGF, HS3ST3A1
Pentosan polysulfate (approved): FGF1, FGF2, FGF4
1,4-Dideoxy-5-Dehydro-O2-Sulfo-Glucuronic Acid (experimental): FGF2, ANXA5, HS3ST3A1
1,4-Dideoxy-O2-Sulfo-Glucuronic Acid (experimental): FGF2, ANXA5
Squalamine (status not stated): FGF2, PDGFA, VEGFA, VEGFB, VEGFC, VEGFD
Burosumab (approved): FGF23
TP-508 (status not stated): FGF4
(E)-[4-(3,5-Difluorophenyl)-3H-pyrrolo[2,3-b]pyridin-3-ylidene](3-methoxyphenyl)methanol (experimental): FGFR1
3-(3-methoxybenzyl)-1H-pyrrolo[2,3-b]pyridine (experimental): FGFR1
AZD-4547 (status not stated): FGFR1
Derazantinib (status not stated): FGFR1
3-[4-(1-formylpiperazin-4-yl)-benzylidenyl]-2-indolinone (experimental): FGFR2, FGFR1
4-[4-(1-Amino-1-Methylethyl)Phenyl]-5-Chloro-N-[4-(2-Morpholin-4-Ylethyl)Phenyl]Pyrimidin-2-Amine (experimental): FGFR2
Heparin (approved): FGFR2, FGF1, FGF19, HGF, FGF2, PF4, FGF4, FGFR1, SERPINC1, FGFR4, SELP, F10
LY-2874455 (status not stated): FGFR2
Palifermin (approved): FGFR2, HSPG2, FGFR1
Sucrosofate (experimental): FGFR2, FGF1
3-[(3-(2-CARBOXYETHYL)-4-METHYLPYRROL-2-YL)METHYLENE]-2-INDOLINONE (experimental): FGFR3, FGFR1
